Organism: Homo sapiens
Source: ChEA3 tissue library, upper GI
Content: genes co-expressed with the factor in samples of this tissue

Co-expressed genes (300):
CTD-2561J22.2, RP11-228G3.1, PDE6C, RP11-187C18.3, HSPE1P4, RP11-153M3.1, AC003006.7, RPL5P3, RPSAP49, RP11-481K16.2, SNRPEP5, SRMP2, AC009245.3, MERTK, TMEM217, ZSCAN10, RP11-118H4.1, HSPE1-MOB4, RP11-555K12.1, TMEM237, DNMT3B, ARHGAP42P5, HASPIN, SHCBP1, LARP7,
HSPB1, TPT1P10, BCL2L12, KIF2C, RP1-95L4.4, TAGAP, ESPNP, ZNF215, AK4P1, KIF18A, ACAP2, ZNF681, HEY2, HSP90AA6P, CTB-47B8.5, RP11-983G14.3, MAP3K8, UBB, RPS8P10, HMGB2, RP11-864I4.1, GADD45A, PPIAP29, EEF1B2P3, S1PR1,
ZNF492, FOXI3, AC002366.3, FTH1P5, INTS13, ZNF732, KIFC1, CTB-60B18.23, CTD-2396E7.7, PEX13, RD3, RP11-745A24.2, MAGEA10, GPBAR1, RP11-147K6.1, EGFEM1P, RUMY4, OOEP, NUTM1, SOX5P1, EBI3, CBFB, UTP14C, TCP1P1, TREX1,
RAD51, MTFP1, GTF2A1, DCANP1, MS4A6E, FOXL2, KCNK13, MCAT, RP11-24H1.1, RGS1, RP11-63P12.2, ZNF823, SLX9, TTLL13, RP11-421N8.1, NPM3, RP3-341D10.1, RPL30P7, CLMB, CDCA5, RP11-426L16.10, R3HCC1L, UBBP4, RPL12P31, RPL12P10,
STRAP, KRT18P10, SDF2, KRT18P27, TAMALIN, CDKN3, VAV2, RPS7P12, SCARB1, RP13-580B18.1, HMGB1P26, TMEM86B, AC083875.2, ANKDD1A, EIF4A1P2, TRIM66, AF228730.13, PKD1L2, MAK16, AC026369.1, MPG, RUBCNL, TIPE3, FCF1P6, AMER1,
RPL21P67, PGAM5, RIBC1, GHDC, UHRF1, RP11-444J21.2, SRMS, MTCO1P28, TIPE2, HYAL1, CH507-9B2.9, PRR11, ERI1, COX6CP3, CENPE, EFNB1, AKAP8, AC009303.3, GINS1, RP11-386M24.4, NKPD1, NFE2L3, CD72, EFNA4, GLYATL2,
TACO1, WRAP73, FTH1P15, RPS4XP4, ATAD5, DTYMK, CTB-79E8.3, RPL35, DNLZ, RP11-416L21.2, RPL35AP15, U40455.1, SNX11, AC009091.1, AC073464.4, OTUB1, FAM199X, NLE1, RP11-501C14.7, TRPC5, JSRP1, CIBAR1P1, RP11-403P14.1, AC005189.6, RCBTB1,
AC012354.8, EEF1A1P30, HSPA7, CEBPB, PON3, FGF18, STK16, ABT1, LRRC57, UBE2C, KNOP1P5, PPRC1, RLBP1, BTBD10P2, SMARCD3, TNFRSF4, LCP2, AC027612.3, TXNDC16, RP11-15J10.1, SLC6A4, GTPBP10, RP11-385J1.3, EXOC8, TMEM201,
KIAA1549L, C12orf56, MNDA, PTN, RP11-183G22.1, TMEM250, CTD-2186M15.1, RPL7AP26, RPL12P41, DCTPP1, RBM39, TUBGCP3, CEBPA, RPL7AP8, ARHGAP11A, BRIX1, SLC6A11, DDRGK1, PLOD3, AHCYL2, ZGRF1, CEP164, ICAM3, GOLGA8UP, CD74,
TOR1B, AHRR, RP11-481A20.10, PCDHB6, RPL21P8, TMEM41A, FLG2, MBTPS2, PLK1, CSNK1G2, CYP3A43, CARD9, FAM216A, PSMD14, TMEM132C, RP11-319C21.1, AC005795.1, NPL, RP11-327P2.7, RP11-341D18.6, ARHGEF1, AURKA, RP11-90P5.1, ASPSCR1, METTL23,
UXS1, RPL21P104, UQCRFS1P1, RPS2P24, SNCG, RP11-192C21.1, KLHDC4, SECTM1, CBX2, NSA2, KLF2P4, ASAP1, PCDHB13, CTD-2375G15.1, HLA-DRA, RP11-10G12.2, UNC119, CIT, U47924.6, HLA-DPA1, C2CD4A, RPL5P18, AC005722.4, MINPP1, TMEM186,
RP5-1065J22.2, PFKFB3, NOP16, NUP50, GZF1, TAF6, AC068657.2, CTC-448F2.6, CD200R1, SLC66A3, IKZF1, LRRC37A3, AC011043.2, AC011841.1, STAT1, CTC-287O8.1, AC016909.2, SEL1L2, PRADC1, RBL1, ING1, TCTN3, CC2D2B, CTD-2021A8.2, FTLP2

Transcription factor: MTERF3 (mitochondrial transcription termination factor 3)
